microRNA set: activin A complex (GO:0043509)
Species: Homo sapiens
Database: miEAA, GO Annotations indirect mature

microRNAs (51):
- hsa-miR-10b-5p
- hsa-miR-148b-3p
- hsa-miR-214-5p
- hsa-miR-218-5p
- hsa-miR-223-5p
- hsa-miR-3065-5p
- hsa-miR-31-3p
- hsa-miR-3121-3p
- hsa-miR-3973
- hsa-miR-4728-3p
- hsa-miR-4789-5p
- hsa-miR-495-3p
- hsa-miR-548a-5p
- hsa-miR-548aa
- hsa-miR-548ab
- hsa-miR-548ac
- hsa-miR-548ad-5p
- hsa-miR-548ae-5p
- hsa-miR-548ak
- hsa-miR-548am-5p
- hsa-miR-548ap-3p
- hsa-miR-548ap-5p
- hsa-miR-548aq-5p
- hsa-miR-548ar-5p
- hsa-miR-548as-5p
- hsa-miR-548au-5p
- hsa-miR-548ay-5p
- hsa-miR-548b-5p
- hsa-miR-548bb-3p
- hsa-miR-548bb-5p
- hsa-miR-548c-5p
- hsa-miR-548d-3p
- hsa-miR-548d-5p
- hsa-miR-548h-3p
- hsa-miR-548h-5p
- hsa-miR-548i
- hsa-miR-548j-5p
- hsa-miR-548o-5p
- hsa-miR-548t-3p
- hsa-miR-548w
- hsa-miR-548y
- hsa-miR-548z
- hsa-miR-559
- hsa-miR-5688
- hsa-miR-574-5p
- hsa-miR-6514-3p
- hsa-miR-675-3p
- hsa-miR-6768-5p
- hsa-miR-6811-3p
- hsa-miR-6867-5p
- hsa-miR-8075
